ribonuclease E activity (GO:0008995)
Homo sapiens, miEAA, GO Annotations indirect mature

microRNAs (7):
hsa-miR-874-3p, hsa-miR-6809-3p, hsa-miR-4684-5p, hsa-miR-6833-3p, hsa-miR-505-5p, hsa-miR-4768-5p, hsa-miR-1283
